Organism: Dictyostelium discoideum
Source: Gene Ontology annotations
Aspect: biological process
Evidence codes: IBA biological aspect of ancestor

Genes annotated directly (1):
- prkag (AMP-activated protein kinase gamma subunit): involved in, IBA

GO term: cellular response to glucose starvation
Any process that results in a change in state or activity of a cell (in terms of movement, secretion, enzyme production, gene expression, etc.) as a result of deprivation of glucose.
Identifier: GO:0042149
Parent terms: is a cellular response to starvation
